Organism: Homo sapiens
Source: Enrichr library CellMarker Augmented 2021
Set type: marker genes of a cell type
Resource: http://biocc.hrbmu.edu.cn/CellMarker/

Genes (89):
- SPZ1 (spermatogenic leucine zipper 1)
- SPO11 (SPO11 initiator of meiotic double strand breaks)
- GJA10 (gap junction protein alpha 10)
- SLC9B1P4 (solute carrier family 9 member B1 pseudogene 4)
- SLCO1A2 (solute carrier organic anion transporter family member 1A2)
- GPRC6A (G protein-coupled receptor class C group 6 member A)
- DMRTB1 (DMRT like family B with proline rich C-terminal 1)
- TPD52L3 (TPD52 like 3)
- PRDM14 (PR/SET domain 14)
- DPPA2 (developmental pluripotency associated 2)
- TET1P1 (tet methylcytosine dioxygenase 1 pseudogene 1)
- ZSCAN10 (zinc finger and SCAN domain containing 10)
- PRAMEF14 (PRAME family member 14)
- MAGEB3 (MAGE family member B3)
- TMEM225 (transmembrane protein 225)
- APELA (apelin receptor early endogenous ligand)
- PRAMEF6 (PRAME family member 6)
- LRRC72 (leucine rich repeat containing 72)
- CCDC172 (coiled-coil domain containing 172)
- NANOG (Nanog homeobox)
- VRTN (vertebrae development associated)
- RBM46 (RNA binding motif protein 46)
- OR10J3 (olfactory receptor family 10 subfamily J member 3 (gene/pseudogene))
- PRAMEF5 (PRAME family member 5)
- FGF4 (fibroblast growth factor 4)
- MOS (MOS proto-oncogene, serine/threonine kinase)
- PAICSP7 (phosphoribosylaminoimidazole carboxylase, phosphoribosylaminoimidazole succinocarboxamide synthetase pseudogene 7)
- DDX25 (DEAD-box helicase 25)
- ANKRD18CP (ankyrin repeat domain 18C, pseudogene)
- ZNF705D (zinc finger protein 705D)
- TRIM49C (tripartite motif containing 49C)
- NANOGP1 (Nanog homeobox pseudogene 1)
- VN1R10P (vomeronasal 1 receptor 10, pseudogene)
- CRYGEP (crystallin gamma E, pseudogene)
- RTP1 (receptor transporter protein 1)
- CRIPTO (cripto, EGF-CFC family member)
- PRR23B (proline rich 23B)
- GLB1L3 (galactosidase beta 1 like 3)
- ABHD12B (abhydrolase domain containing 12B)
- GDF3 (growth differentiation factor 3)
- VN1R51P (vomeronasal 1 receptor 51 pseudogene)
- UBTFL7 (UBTF like 7 (pseudogene))
- LIN28A (lin-28 RNA binding posttranscriptional regulator A)
- MGAT4D (MGAT4 family member D)
- TRIM49B (tripartite motif containing 49B)
- NANOGP8 (Nanog homeobox retrogene P8)
- TOPAZ1 (testis and ovary specific TOPAZ 1)
- KIF2B (kinesin family member 2B)
- L1TD1 (LINE1 type transposase domain containing 1)
- C4orf51 (chromosome 4 open reading frame 51)
- PPP3R2 (protein phosphatase 3 regulatory subunit B, beta)
- SLC25A31 (solute carrier family 25 member 31)
- ADAD1 (adenosine deaminase domain containing 1)
- TRIM64C (tripartite motif containing 64C)
- TRIM51FP (tripartite motif-containing 51F, pseudogene)
- NLRP7 (NLR family pyrin domain containing 7)
- DDX4 (DEAD-box helicase 4)
- TRIM71 (tripartite motif containing 71)
- TRIM60 (tripartite motif containing 60)
- TERF1 (telomeric repeat binding factor 1)
- FGF13 (fibroblast growth factor 13)
- DPPA4 (developmental pluripotency associated 4)
- CUBNP1 (cubilin pseudogene 1)
- KLF18 (KLF transcription factor 18)
- ATXN3 (ataxin 3)
- ACTR3B (actin related protein 3B)
- GRID2 (glutamate ionotropic receptor delta type subunit 2)
- RPS6P12 (ribosomal protein S6 pseudogene 12)
- DPPA3P2 (DPPA3 pseudogene 2)
- GALNTL5 (polypeptide N-acetylgalactosaminyltransferase like 5)
- DPPA5 (developmental pluripotency associated 5)
- SLC25A3P1 (solute carrier family 25 member 3 pseudogene 1)
- CDX4 (caudal type homeobox 4)
- DAZL (deleted in azoospermia like)
- DPPA3 (developmental pluripotency associated 3)
- TRIM53BP (tripartite motif containing 53B, pseudogene)
- PRAMEF22 (PRAME family member 22)
- PRAMEF20 (PRAME family member 20)
- KHDC3L (KH domain containing 3 like, subcortical maternal complex member)
- TRIM77 (tripartite motif containing 77)
- WNT8A (Wnt family member 8A)
- ZFP42 (ZFP42 zinc finger protein)
- OR52A1 (olfactory receptor family 52 subfamily A member 1)
- C10orf120 (chromosome 10 open reading frame 120)
- OOSP2 (oocyte secreted protein 2)
- SPATA16 (spermatogenesis associated 16)
- TRIM64DP (tripartite motif containing 64D, pseudogene)
- TRIM75 (tripartite motif containing 75)
- CRYGB (crystallin gamma B)

Gene set: Primordial Germ cell:Ovary
